RORA
Homo sapiens, Harmonizome dataset Pathway Commons Protein-Protein Interactions

RAR-related orphan receptor A. The protein encoded by this gene is a member of the NR1 subfamily of nuclear hormone receptors. It can bind as a monomer or as a homodimer to hormone response elements upstream of several genes to enhance the expression of those genes. The encoded protein has been shown to interact with NM23-2, a nucleoside diphosphate kinase involved in organogenesis and differentiation, as well as with NM23-1, the product of a tumor metastasis suppressor candidate gene. Also, it has been shown to aid in the transcriptional regulation of some genes involved in circadian rhythm. Four transcript variants encoding different isoforms have been described for this gene. [provided by RefSeq, Feb 2014] (NCBI Entrez Gene Database, 6095)

Link: http://www.ncbi.nlm.nih.gov/gene/6095
Set type: interacting protein
Association: protein-protein associations from low-throughput or high-throughput protein-protein interaction data
Measurement: association by data aggregation

Genes (30):
- ATXN1 (ataxin 1)
- CEBPB (CCAAT enhancer binding protein beta)
- COPS5 (COP9 signalosome subunit 5)
- DCAF1 (DDB1 and CUL4 associated factor 1)
- DDB1 (damage specific DNA binding protein 1)
- EIF3I (eukaryotic translation initiation factor 3 subunit I)
- EP300 (EP300 lysine acetyltransferase)
- EZH2 (enhancer of zeste 2 polycomb repressive complex 2 subunit)
- KAT5 (lysine acetyltransferase 5)
- LMO3 (LIM domain only 3)
- LRIF1 (ligand dependent nuclear receptor interacting factor 1)
- MAPK1 (mitogen-activated protein kinase 1)
- MED1 (mediator complex subunit 1)
- MYOD1 (myogenic differentiation 1)
- NCOA1 (nuclear receptor coactivator 1)
- NCOA2 (nuclear receptor coactivator 2)
- NME1 (NME/NM23 nucleoside diphosphate kinase 1)
- NME2 (NME/NM23 nucleoside diphosphate kinase 2)
- NR0B1 (nuclear receptor subfamily 0 group B member 1)
- NSD1 (nuclear receptor binding SET domain protein 1)
- PNRC1 (proline rich nuclear receptor coactivator 1)
- PNRC2 (proline rich nuclear receptor coactivator 2)
- PRKCA (protein kinase C alpha)
- PROX1 (prospero homeobox 1)
- PSMC5 (proteasome 26S subunit, ATPase 5)
- PTBP1 (polypyrimidine tract binding protein 1)
- RUVBL1 (RuvB like AAA ATPase 1)
- SMARCD3 (SWI/SNF related BAF chromatin remodeling complex subunit D3)
- UBC (ubiquitin C)
- ZXDC (ZXD family zinc finger C)
